ZNF596 (zinc finger protein 596)
Homo sapiens, GTRD 20.06

Method: at least one ChIP-seq meta-cluster of the factor in the promoter, -1000 to +100 bp from the transcription start site

Bound genes (742):
DAB1, RGS20, ENSG00000225078, MT-TE, GDF11, ENSG00000279799, CACNA1G, HOXA10-HOXA9, RNU6-1189P, KIAA1671, PAN3, MYH11, ITM2C, SATB1, CCT6B, SETD5, RPL38, ATRN, ENSG00000264617, RNVU1-6, IL1R2, AF213884.3, HSPB9, STING1, RAD52,
NFIX, AL121845.4, PLXND1, BTN2A1, KLLN, PHF21A, SLITRK3, TRPC5, ATOSA, SNX16, TACC1, ENSG00000249776, BMP7, SCAF4, ENSG00000256248, TRAV21, FUNDC2, AC008060.2, PARP12, CXADR, ARRDC3-AS1, PMAIP1, ATAD3C, AC010894.3, CTSK,
CCR10, NECTIN1, DPP9, POU3F2, MDM4, PAPOLA, NALF1, AC009126.1, SOS1, MEIS1, ZNF710, WIF1, PPP3CC, PIP4K2A, BASP1, PDZD2, ANKRD55-AS1, RNU5F-1, TTC23, HMHB1, ZFHX3, NFIC, CEACAM19, ZSCAN31, FGF7,
SURF4, ARID1A, STKLD1, PLEKHG3, BAZ2B, ENSG00000224834, FRA10AC1, GNAS, LINC00960, FLI1, TYR, TPRA1, FRMD5, MIR320B1, ENSG00000259522, YAP1, EFCAB7, ACTB, EFHB, TRAPPC3L, TRIM59-IFT80, TRIM16, WWTR1-AS1, TMEM200C, LMOD1,
CCND2, LINC00662, BRWD1, TNRC6A, PPIL2, YAP1-DT, MARCHF6-DT, POU6F2, AC116667.1, SLC25A12, ENSG00000253784, BRF2, C19orf12, ENSG00000276690, CDH22, BMP1, FOSL2, TPM4, ANAPC7, FAM107B, AEBP2, ARHGAP29-AS1, MDGA1, PTPA, NREP,
MIR124-1HG, CA14, SEMA6A, NF1, MACF1, STAT3, RNF43, SLC39A13, CEROX1, BCL7A, KANSL1-AS1, ENSG00000236056, ENSG00000226938, CREB5, ENSG00000260848, ZNF462, ENSG00000255568, RYR3-DT, CT62, SCN1B, ENSG00000267699, ATG3, CTBP2, BCL9, ENSG00000255864,
ARPC5, TP53TG5, TMEM132B, ENSG00000237141, SMAD3, RNU6-563P, ACTN2, NOXO1, RNA5S17, ENSG00000258101, TBX18, SEPTIN7-DT, ASPHD1, MAFB, AC133552.5, LOC100507250, TBX3, NR3C1, ENSG00000263963, TFAP2A, EDIL3-DT, ENSG00000158169, CPVL, TRIM59, ENSG00000228327,
TM9SF4, GTPBP2, SOX2-OT, EPC1-AS1, ARHGEF12, KDM2A, LHFPL2, AC006504.7, FHAD1, FBXW7, MTND5P11, PCBD2, UGT3A2, SYNE2, TMEM170B, LOC101927822, RHOH, RND2, IPO4, PNLIPRP1, HMGA2, EPOR, NFKB1, ENSG00000279599, SLC44A1,
PDZD7, FGF13, PROX1, PCID2, PDZK1P1, ENSG00000280987, BASP1-AS1, TNR, CFAP418, LDB1, RFTN2, ELAC1, MTUS1, LINC00114, HOXC6, ENSG00000176933, SLC4A5, AL121895.2, LGALS1, IGHVIII-38-1, ENSG00000244649, VPS51, LINC02987, NAA25, CPLX2,
LETM2, TEX38, IRX5, SP3, NPLOC4, ERICH1, PDGFB, BEND3, BLTP3B, MED12L, HOXB5, ENSG00000234688, DUS1L, CT66, PGRMC1, GPRC5D-AS1, BBX, ENSG00000178882, GOLM2, ARRDC3, SLC4A7, GRAMD1B, ZNF217, TRPM4, ACTR6,
PIK3R1, SLC19A2, CPLANE1, CELF2, SPRED2, COL14A1, MED15P9, ENSG00000159216, RAVER2, AC113398.2, ENSG00000234789, SLC7A2-IT1, ENSG00000229294, TAFA2, RSAD1, CFDP1, AC124067.1, CARF, ENSG00000215467, SLC25A29, SYDE2, GAD1, PRSS12, ZNF503-AS2, LOC124907748,
ENSG00000261485, CDYL, LINC02202, TRIM16L, KLHDC9, ZSWIM6, BRWD3, DRAP1, HNRNPUL1, PROX1-AS1, MIR221, SLC35A1, MTND6P4, AMOTL1, DYM, EP300, SMAD7, RNU4-2, C1orf21, AC004461.2, MAN2C1, LRBA, MIR500A, ZNF74, HOXB2,
FAM168A, NPR1, CES3, SAMD14, GFRA2, GTF2H4, ENSG00000264538, HIGD1B, CFAP276, ENSG00000267604, ZNF827, GPNMB, EHBP1-AS1, ENSG00000250629, ENSG00000232104, NUB1, GFER, NCAM1, PTCH1, MYLK, SOX5, IQGAP2-AS1, DHRS4-AS1, C11orf68, HIVEP3,
TRIM25, SVIL, CXXC4, CCT8, HOXD4, ENSG00000233396, AC007336.2, ENSG00000272250, KMT2C, SLC26A11, PTMS, AL021878.2, FGFBP3, CYP2A7, ERBB3, MAPK10, LINC02225, LINC02846, CD72, AL008638.1, DLGAP2, RBBP7, RNU1-6P, ENSG00000228201, ENSG00000256632,
PCNX2, ZFHX4, SET, FRYL, FOXS1, DCAF8-DT, LINC01214, ZNF503, P3H3, CAMK4, MECOM, RHOXF1P1, EPHB1, ANXA2, SLC35B1, CORO1C, JADE2, RPL7AP58, ADAMTS3, PATJ, ZNF793-AS1, DOCK11, KCNK1, YBX3, CHST8,
AC011474.3, AC006946.2, CDYL-AS1, LINC03057, SOX2, RFX3, TSC22D4, PAFAH1B1, ZNF385A, GTPBP3, NDUFA6-DT, PRRX1, ENSG00000233225, CACNG2, GBA1, ENSG00000233547, ETV6, NSG2, EPCIP-AS1, PUS10, AC027018.1, ENSG00000232046, PNMA2, EPC1, ENSG00000257489,
ENSG00000259347, FOXL1, ENSG00000263934, DBH-AS1, LOC105373888, LINC00244, PTEN, NDUFS7, REV3L, WDR12, CELF4, SALL1, LOC124904154, GMFB, IGF2BP3, ATP2B4, FBXO30, PAN2, ZBED8L, WDR62, EPM2A-DT, IGF2BP2, FAM171B, MALT1, SLC35F3,
ENSG00000251508, ENSG00000242142, NCAM1-AS2, LYN, RNU6-921P, IL23A, PITPNM3, SIPA1L1, NRN1, NSFL1C, SKOR1, NFIB, MIR4453HG, ENSG00000274915, ELMOD1, C3orf80, ATP2B1, MLLT3, NR2F2, GLI3, ENSG00000186301, TRH, RHOXF1P2, MT-ND6, PBX2,
CACNA1A, HOXB8, ENSG00000230021, KCNB2, MIR8083, PITX2, MCC, ACVR1, GFRA1, ENSG00000141858, RRN3, LINC01132, CRK, GABRA2, INTS5, FABP5P3, ENSG00000279884, RBM39, WTIP, ZMIZ1, TBC1D5, HOXB-AS1, ENSG00000228956, POLE, SYT2,
ALG3, GLMP, AC103703.1, AL132857.1, HMGA1, DZIP1L, PAXBP1, ENSG00000250243, ENSG00000245526, THADA, THSD4, GUSBP2, MEF2C, ZMYM3, KCNIP4, CNTNAP1, CBX8, MRPL34, LOC401442, HOXC8, DUSP5, MIR3200, PRRC2B, MEIS2, LINC01778,
ENSG00000280266, IL12A-AS1, TRPS1, CBFA2T2, PPP4R2, ZNF793, LINC00853, SLC7A2, SMAD6, AC015795.1, TRAF3IP2-AS1, ALX4, ENSG00000215154, SRCAP, RYR3, ANO8, KRT14, TIMP3, ENAH, LINC02614, TMEM101, EEA1, SNORD118, NPAS3, USP7,
SIPA1, APH1A, IZUMO2, LINC00602, LMF1, CEP170P1, GRIA3, VIM, COQ5, IGFL4, JUND, FGFR1, KIF18B, ZNF703, MARK1, ZFHX4-AS1, MTCO3P12, ECE2, AUTS2, SOX8, RNF38, SLC35A5, STX6, HOXA-AS3, ZC3H4,
ENSG00000112541, UBE3C, TGFB3, ENSG00000258402, POU2F2, ITGB3BP, G0S2, TMEM255B, AC242988.1, SGK1, MATR3, KMT5B, EDIL3, NAV3, STRN3, AC010327.5, P4HA2-AS1, FOXF2, ANTKMT, MIR3663, SIL1, CROCCP2, ENSG00000250519, SCAMP5, RNU1-129P,
ENSG00000233661, ZMIZ1-AS1, ATPAF1, PCDH7, INPP4B, ENSG00000228737, GATA3, NCOA7, KDM3A, GAP43, VARS2, PRDM6-AS1, CSNK1G3, MIR4733, C1orf21-DT, ENSG00000260735, NR2F1-AS1, CUL4A, ENSG00000255710, SLTM, CHD8, LAMA4, HOXB3, DBNDD2, TGILR,
CHD2, PITPNC1, NUP107, Y_RNA, LINC00240, KCTD15, ENSG00000279271, TTC4, ENSG00000235656, KANSL1, NINL, RBM25, CTNND1, GGT1, KCNN3, CAND1, ENSG00000111850, TMX4, BRINP3-DT, MIR7-3HG, ZFX, PDE4B, MAP3K8, LINC01409, ZBTB20-AS4,
HOXA10, MT-TT, SMARCD2, ZBTB20, ATF3, ENSG00000278982, SUMO1, SEPTIN7, IQSEC1, MIR4428, MARCHF6, WDR90, LINC01022, TNRC6B, SHOX2, HOXD11, RNA5SP505, MIR3188, MIR615, ENSG00000224579, PCDH9, MBIP, TMEM219, SLC35F2, ZZEF1,
JMJD1C, TRIB1, POLR2K, ZNF775, CASP7, NDUFA6, AC092802.2, REPIN1, MARCKS, LY6S-AS1, KLK10, CASTOR3P, PRDM6, SEMA3C, BICD1, PRKCE, ENSG00000229766, RNU1-154P, NUCB1, ATXN1, MTCYBP18, ENSG00000254854, RCBTB2, VPS25, KAT2A,
PEX13, PABPC5, SERPINH1, CCDC159, SYN3, LBX1-AS1, EBF1, TCF7L2, ENSG00000229931, NDP, SEMA3A, TRDMT1, FAM241A, DPYSL2, NR2F1, ENSG00000249330, AC009336.2, NOSIP, DUSP16, AMIGO2, FAT3, MAB21L2, ZIC5, NFIA, HOXB6,
VWA1, BCL11A, ELAPOR1, SCN2B, ENSG00000225506, MAML2, TCF4, UBAP2L, KCNJ5, AP3S2, LTAP1, ENSG00000225978, CREM, RNU6ATAC34P, BRINP3, DDI2, CCKBR, RAB10, AL139240.1, CENPNP1, BCL6, POLG, LOC124902596, TRABD2B, PLEKHG4,
Z99572.1, PRMT8, RNF217, MTF2, GBX1, ENSG00000258582, ZCCHC2, EVX2, RASGEF1A, SH2D2A, PXMP2, THNSL2, ENSG00000279437, PGAP1, AMD1, STPG1, CYB5D2
